Disease: mitochondrial myopathy
Species: Homo sapiens
Database: Rat Genome Database disease ontology annotations
Description: A myopathy that is characterized by mitochondrial dysfunction.
Identifier: DOID:699
Synonyms: Luft's disease; Luft disease; megaconial myopathies; Megaconial Myopathy; Mitochondrial Myopathies; Pleoconial Myopathies
Parent terms: is a myopathy; is a Mitochondrial Cytopathy
Child terms with annotated genes: episodic mitochondrial myopathy with optic atrophy and reversible leukoencephalopathy (1); mitochondrial myopathy and ataxia (1); myopathy, lactic acidosis, and sideroblastic anemia (3); mitochondrial DNA depletion syndrome 11 (1); mitochondrial DNA depletion syndrome 12a (1); mitochondrial DNA depletion syndrome 12b (1); mitochondrial DNA depletion syndrome 14 (1); mitochondrial DNA depletion syndrome 15 (1); isolated mitochondrial myopathy (2); NARP syndrome (1); combined oxidative phosphorylation deficiency 3 (1); chronic progressive external ophthalmoplegia (25); mitochondrial encephalomyopathy (68); Mitochondrial Myopathy with Lactic Acidosis (2); Mitochondrial DNA Depletion Syndrome, Hepatocerebral Form, Autosomal Recessive (1); Mitochondrial Myopathy, Lethal Infantile (2); Mitochondrial Progressive Myopathy with Congenital Cataract, Hearing Loss, and Developmental Delay (2); Mitochondrial Myopathy, Infantile, Transient (3)
Evidence codes: EXP inferred from experiment; IAGP association of genotype and phenotype; IEP expression pattern; ISS sequence or structural similarity

Genes annotated directly (25):
- ADCK2 (aarF domain containing kinase 2): ISS from MouseDO
- CAMKMT (calmodulin-lysine N-methyltransferase): EXP from CTD PMID:26247364
- COX10 (cytochrome c oxidase assembly factor heme A:farnesyltransferase COX10): ISS from MouseDO
- DNA2 (DNA replication helicase/nuclease 2): IAGP PMID:23352259
- EYA1 (EYA transcriptional coactivator and phosphatase 1): IEP PMID:23107834
- FDX2 (ferredoxin 2): EXP from CTD
- IL1A (interleukin 1 alpha): EXP from CTD PMID:7979221
- IL1B (interleukin 1 beta): EXP from CTD PMID:7979221
- IL6 (interleukin 6): EXP from CTD PMID:7979221
- LARS2 (leucyl-tRNA synthetase 2, mitochondrial): IAGP from ClinVar PMID:25741868
- MSTO1 (misato mitochondrial distribution and morphology regulator 1): IAGP from ClinVar PMID:25741868
- MT-TA (mitochondrially encoded tRNA alanine): IAGP from ClinVar PMID:25873012; IAGP from ClinVar PMID:32906214
- MT-TE (mitochondrially encoded tRNA glutamic acid): IAGP from ClinVar PMID:12393175
- MT-TF (mitochondrially encoded tRNA phenylalanine): IAGP from ClinVar
- MT-TL1 (mitochondrially encoded tRNA leucine 1 (UUA/G)): IAGP from ClinVar PMID:12160969
- MT-TL2 (mitochondrially encoded tRNA leucine 2 (CUN)): IAGP from ClinVar PMID:9012410
- MT-TM (mitochondrially encoded tRNA methionine): IAGP from ClinVar PMID:18835817
- MT-TN (mitochondrially encoded tRNA asparagine): IAGP from ClinVar
- MT-TW (mitochondrially encoded tRNA tryptophan): IAGP from ClinVar PMID:20360171
- PUS1 (pseudouridine synthase 1): IAGP from ClinVar PMID:25741868
- RRM2B (ribonucleotide reductase regulatory TP53 inducible subunit M2B): EXP from CTD PMID:17486094
- SLC25A4 (solute carrier family 25 member 4): IAGP PMID:16155110
- TK2 (thymidine kinase 2): IAGP from ClinVar PMID:25741868
- TNF (tumor necrosis factor): EXP from CTD PMID:7979221
- VDAC1 (voltage dependent anion channel 1): EXP from CTD PMID:8726225

Further genes annotated to more specific terms (76):
AIFM1 AQP4 CHCHD10 COA5 COA6 COQ7 COX15 DCC DGUOK DNM1L ECHS1 FBN2 FBXL4 FOXRED1 GFER LOC130067861 LOC130067862 MFF MGME1 MT-ATP6 MT-CO1 MT-CO2 MT-CO3 MT-CYB MT-ND1
MT-ND3 MT-ND4 MT-ND5 MT-ND6 MT-TC MT-TD MT-TG MT-TH MT-TI MT-TK MT-TP MT-TQ MT-TR MT-TS1 MT-TS2 MT-TT MT-TV MT-TY MTFMT MTRFR NCAPH2 NDUFS1 NDUFS2 NDUFV2 OPA1
PNPLA8 POLG POLG2 POLGARF POLRMT PPARGC1A RCBTB2 RNASEH1 ROBO3 RRM1 RYR1 SCO2 SLIRP SOD1 SOD2 SUCLA2 TFAM TH TIMM50 TMEM70 TOP3A TRMU TSFM TWNK TYMP
YARS2
